# miR-505-3p.1 (seed GUCAACA)

Organism: Homo sapiens
Source: TargetScanHuman 8.0
Method: default predictions from seed matches in 3' UTRs; a lower score predicts stronger repression

Members: hsa-miR-505-3p.1 CGUCAACACUUGCUGGUUUCCU

Cumulative weighted context++ score -0.4 or lower (35):
- ABL2 (ABL proto-oncogene 2, non-receptor tyrosine kinase)
- ADAT2 (adenosine deaminase tRNA specific 2)
- ADGRE5 (adhesion G protein-coupled receptor E5)
- AFF4 (ALF transcription elongation factor 4)
- ANAPC11 (anaphase promoting complex subunit 11)
- ARHGAP42 (Rho GTPase activating protein 42)
- C1orf52 (chromosome 1 open reading frame 52)
- CACNA2D3 (calcium voltage-gated channel auxiliary subunit alpha2delta 3)
- CACNB4 (calcium voltage-gated channel auxiliary subunit beta 4)
- CANX (calnexin)
- CCDC178 (coiled-coil domain containing 178)
- CNIH1 (cornichon family member 1)
- DDX17 (DEAD-box helicase 17)
- DHX15 (DEAH-box helicase 15)
- FAM174B (family with sequence similarity 174 member B)
- FAM209A (family with sequence similarity 209 member A)
- FAM209B (family with sequence similarity 209 member B)
- HMGB1 (high mobility group box 1)
- HNRNPM (heterogeneous nuclear ribonucleoprotein M)
- LDOC1 (LDOC1 regulator of NFKB signaling)
- MSANTD4 (Myb/SANT DNA binding domain containing 4 with coiled-coils)
- MYCN (MYCN proto-oncogene, bHLH transcription factor)
- MZT1 (mitotic spindle organizing protein 1)
- NCK2 (NCK adaptor protein 2)
- NDNF (neuron derived neurotrophic factor)
- PARP2 (poly(ADP-ribose) polymerase 2)
- PBX3 (PBX homeobox 3)
- SAP25 (Sin3A associated protein 25)
- SLC25A32 (solute carrier family 25 member 32)
- SPINDOC (spindlin interactor and repressor of chromatin binding)
- TBP (TATA-box binding protein)
- TBX5 (T-box transcription factor 5)
- TMPRSS11E (transmembrane serine protease 11E)
- VGLL3 (vestigial like family member 3)
- VPS41 (VPS41 subunit of HOPS complex)

Score from -0.4 to -0.2 (102):
AL590483.1, ANGPT2, ANKRD40, APBB2, ARID4B, ATP8A2, BAP1, BMP2, C2orf68, C2orf72, CBX5, CCDC144A, CEP44, CEP97, CHD2, CHEK1, COL4A6, CREBRF, CSNK1A1, CYP46A1, CYSLTR1, CYTH1, DCTN5, DENND5B, DGCR2,
DNM1L, EIF2S2, EIF3A, ELK3, ELOVL4, EPSTI1, FAM124B, FBXO45, FMR1, GABRG1, GDE1, GLYR1, H3-3B, HDGFL1, HOOK3, HSPD1, IL1A, IL6ST, IQCJ-SCHIP1, JUP, KIAA0408, KIT, KRT17, MAGED1, MAML3,
MAPK1IP1L, MARCHF5, MED17, MEF2D, MEIS1, MEIS2, MELK, MFSD6, MIER1, MYT1L, NHEJ1, NIPAL1, NOVA1, NR6A1, NUP62CL, NXN, PAFAH1B1, PAFAH1B2, PEAK1, PIM2, POFUT3, PTCD1, PTEN, RBMS3, RFTN2,
RFX4, RFXAP, RHPN2, RNF138, ROR1, RPA4, RPS21, RTKN2, SCHIP1, SF1, SLC8A3, SLITRK4, SON, SP4, SRP19, SRSF11, TM9SF2, TNFSF11, TOGARAM1, USP14, USP6, WDR37, WNT7B, ZCCHC24, ZMYND11,
ZNF292, ZNF385B

Score weaker than -0.2, or not scored (151):
BEND4, PSME3IP1, ATP12A, HOXD9, NEGR1, HECW2, SLC7A14, SETD5, LGSN, KCMF1, NEXMIF, SIRT3, ST8SIA4, TOGARAM2, ABAT, USP47, DHDDS, IL11, SLC30A7, ACOX1, TSHZ3, PTPN3, GID4, GTF3C2, PIP4K2C,
UBE2QL1, SIM2, SORD, FNIP2, ZBTB10, CORO2A, SAMD8, PLEKHA3, TMTC4, RNF115, ABCB7, NOL7, GLCE, PARP12, P2RY2, CACNA1E, PCDH7, CHSY3, PPP1R3A, EPS15, CD3D, TENM4, NUCKS1, IER5, LRP1B,
RHOH, TMEM26, PSMB2, TUB, CCDC160, SPATA13, FMN1, NUDT3, GINS2, CDYL2, FBXL4, MTCL3, SAMD4A, EPN2, CNNM2, NRG2, PSMF1, CCBE1, CCND3, GNAT1, ATP5MF-PTCD1, PLEKHM3, ANKFY1, HYCC2, MRRF,
LPIN2, SLC30A10, CSNK1D, TAX1BP1, RBM27, VMP1, CBX6, KCNIP2, MAP7, UBE2R2, ANO6, ACTN2, C3orf70, GPATCH2L, SLC4A10, AZIN1, GABRB1, THRA, C1orf116, TSPAN33, INTS6, TEX261, NPFFR1, KLB, ACO1,
RPRD2, USP49, ARFGEF3, KIF1C, MYH10, CHDH, VAPA, FOXK2, NCOA2, SOX6, HNRNPDL, ZNF462, BRWD3, DNAJA4, MSH3, ENOX2, CPEB2, RUNX2, SP8, ANKRD13C, DGKH, SCN1A, FOXN3, PDXK, EVC,
MAP3K3, UBLCP1, POP1, YIPF4, LONRF3, GPC6, OPA1, FLRT3, GEMIN8, OTUD5, NUMBL, BBX, SLC2A4RG, SLC31A1, PPARGC1B, FAM76B, FBXO32, USP9X, FAM117B, MYO1F, TIMM10, CADM1, USP32, EPC1, PHKG2,
SPTY2D1
